Organism: Homo sapiens
Source: Rat Genome Database disease ontology annotations
Evidence codes: EXP inferred from experiment; IAGP association of genotype and phenotype

Genes annotated directly (4):
- SLC29A3 (solute carrier family 29 member 3): EXP from CTD PMID:19336477
- COL7A1 (collagen type VII alpha 1 chain): IAGP from ClinVar PMID:12787275; IAGP from ClinVar PMID:16971478
- AHR (aryl hydrocarbon receptor): EXP from CTD PMID:28029781
- RPL27A (ribosomal protein L27a): EXP from CTD PMID:21674502

Further genes annotated to more specific terms (43):
ADAM10 ALDH2 ALMS1 AMBN ARID1B BRAF CAV1 DDX3X DEAF1 DEFA5 DSCAM EPHA2 FAT4 FGFR2 FGFR3 GATA4 GNAS GNB1 HGF HNF4A INSR ITPR1 KITLG KRT14 KRT5
LMNA MAP2K2 MKKS NRAS PDX1 POFUT1 POGLUT1 PRMT7 PTEN PTPN11 RAF1 SLC2A3 STK11 TBC1D4 TRIO TRIP12 WDR19 WRN

Disease: Hyperpigmentation
Excessive pigmentation of the skin, usually as a result of increased epidermal or dermal melanin pigmentation, hypermelanosis. Hyperpigmentation can be localized or generalized. The condition may arise from exposure to light, chemicals or other substances, or from a primary metabolic imbalance.
Identifier: DOID:9003984
Synonyms: Hypermelanoses; Hypermelanosis
Parent terms: is a pigmentation disease
Child terms with annotated genes: Dowling-Degos disease (4); dermatopathia pigmentosa reticularis (1); familial progressive hyperpigmentation with or without hypopigmentation (1); Melanosis (39)
